GO term: positive regulation of eukaryotic translation initiation factor 4F complex assembly
Species: Bos taurus
Database: Gene Ontology annotations
Description: Any process that activates or increases the frequency, rate or extent of eukaryotic translation initiation factor 4F complex assembly.
Identifier: GO:1905537
Synonyms: positive regulation of eIF-4F assembly; positive regulation of eIF4F assembly; up regulation of eIF-4F assembly; up regulation of eIF4F assembly; up regulation of eukaryotic translation initiation factor 4F complex assembly; up-regulation of eIF-4F assembly
Parent terms: is a positive regulation of protein-containing complex assembly; is a regulation of eukaryotic translation initiation factor 4F complex assembly
Regulates: positively regulates eukaryotic translation initiation factor 4F complex assembly
Aspect: biological process
Evidence codes: IEA electronic annotation

Genes annotated directly (1):
- EIF4G1 (eukaryotic translation initiation factor 4 gamma 1): involved in, IEA
